CTCF MELCELLLINE MM9 (part 1 of 2)
Mus musculus (genes given as human orthologs), ChEA3, ENCODE ChIP-seq library

Content: genes bound by the factor in one ENCODE ChIP-seq experiment

Putative targets (4149):
NDUFAF6, CPT2, COA8, UTP25, RNF135, PRKAA1, FARP2, UTP6, CPLANE2, NFS1, MARCHF6, SGPL1, DLEC1, ST3GAL6, CTCF, CHKB, KIFAP3, JADE2, PTP4A2, GDF3, FXN, TMEM92, RFWD3, ITIH1, PLK4,
ATAD2, FNDC8, FGFBP3, PIKFYVE, TAC4, NEK3, PPARGC1B, ABLIM3, ASF1A, MEA1, CACNA1G, ELK3, PTPN1, SOCS1, GNA15, OPA1, GRPR, MVK, PALD1, FBXO3, FBXW2, IRGQ, FAM222A, TMEM247, CFAP20,
SERHL, SIRT7, SPAG4, IPO9, LIX1, CKLF, PPP3R1, DRC12, CTU2, TLR6, SDF4, GALNT4, TMEM33, E2F5, TNFAIP3, CBX4, ABL1, ZMYND10, UBE4A, KBTBD13, MDP1, CCDC117, NDUFA3, SLC37A2, FADS1,
SNX33, PCDHB5, MIR3960, LYRM7, GABBR1, CDC25A, SYNRG, BEND3, CLIC4, IL20RA, CENPI, H2AC21, FAM178B, PISD, CLYBL, SRD5A1, PHOSPHO2, MTMR10, HSD11B2, UBOX5, B4GALT2, UQCRC2, IDUA, RPUSD4, FBXO42,
TRABD2B, SLC25A45, ZBTB12, GRK4, SLC17A5, EVPL, BTC, SIRT4, ZFX, RCOR3, IER3IP1, NOP56, ERI2, ADAMTSL5, SCNN1G, HIRIP3, SYK, THAP2, EBF4, DENND1A, ATF7IP, RNF215, MRPL39, NUDT1, CCDC102A,
UNC13D, HNRNPAB, GIMAP8, SNORD1C, SLC35D2, PALB2, PPP4R3A, AMIGO3, BAHD1, CREB3, EIF4H, RHOV, HARS1, SLC7A5, SACK1E, SECISBP2, SLC25A38, MDN1, CAPZA1, CLEC2D, CAMK1D, PPIL4, PSMD8, CD47, NT5C,
N4BP2, SNHG8, SYNGR1, SERPINB9, RBP7, NHLRC1, CRISP2, RNF24, GNB3, ABTB1, TYMS, SLC35A2, DVL1, ACRBP, HSBP1, SLC46A3, CHST11, GFI1B, CPSF4, DHFR, PPFIA3, TOX4, LRP11, MCM3AP, IQCB1,
DOCK7, MOSMO, TENT5B, RP9, ZNRF1, MAP2K1, MRPL53, CPEB3, DCTN5, MRGPRE, SELENON, ADRA2B, RPL36, CXCL3, RPL35A, TMEM102, NRTN, PIR, POLR1B, RIF1, STOX1, WNK1, RSF1, PPP1R12A, POC1A,
WASL, METTL2A, ZMYM5, GYS1, RCOR2, PDZD9, BTNL10P, RNF8, GOLGA2, JPT2, CAB39L, VCF1, AIF1, CDK18, ADNP, CROCC, POU4F1, LTBP1, PCDHB4, SMIM1, CASP3, MIR759, GATB, WDFY1, PPP2R2A,
RBBP5, SAAL1, CFAP210, MIR2861, PCDHB17P, ADRB2, RPS26, RANBP9, KATNBL1, PPFIA4, STOM, METTL25B, ABCB4, TRAM1, IQSEC1, NME3, PCDHGA3, DESI1, MMP14, LMF1, AIPL1, SYPL1, MORN2, RBM17, RC3H2,
PALS2, SDHAF2, DMXL1, TBC1D25, TMEM14A, PCDHB9, KAT2A, BAIAP2, HAPLN2, RABGGTA, BCL3, UCK1, RPS23, TOR4A, PPID, PPP2R5B, PDHA1, METTL9, NUP85, TPRKB, KCNN1, PLEK2, DNAJC1, BIVM, PCGF1,
INO80D, DHRS13, TMEM63B, PRIMPOL, MIGA2, PPRC1, EFNA2, LIG4, TSEN2, MRPL38, GFM1, SLC25A23, UBE2Q2, ZBTB2, AP4E1, XRN1, P2RY6, RAI1, HSD3B7, NDUFAB1, ZMIZ1, GADD45B, OCM, PCDHGA11, THEM6,
MIR129-1, SPRYD3, TXNDC15, RABAC1, ALDH18A1, LRRC71, GH1, TESMIN, MED22, BMS1, PAK1IP1, DECR2, WFDC9, TSPAN15, SLC8B1, NLRX1, RFNG, POLG2, SPRY4, GNPNAT1, FBXO7, HEG1, MBNL3, OSCP1, RRP7A,
MRPS21, KIF3B, CNN2, TRMU, TRIM65, TCF3, BECN1, GGT7, GGNBP2, DUSP12, HJURP, BLCAP, GNB2, YWHAG, SNX10, S100A6, WARS2, PPP1R3F, ANKRD6, GMPPB, POLR3E, BCL7C, RNF103, CFAP52, NACC2,
ZNF250, MRPS23, KRR1, KLHDC3, TJP3, RBM19, PRKD3, RGS9, FAM227A, DNMT3A, RBM15B, PCDHA2, POLRMT, SETDB1, KAZALD1, NDUFA6, RFX1, DCLRE1B, TTC19, PIP5K1C, ATG13, PEX11B, NCBP2, COPS5, KANSL3,
PDS5A, BAG5, TPD52L1, HEXIM1, CNP, TAB1, HOXA5, GNPDA2, ATPSCKMT, WDR70, DNAJC21, THAP1, MRPL33, MED4, INIP, KIF5A, TAGLN2, DAPK2, CRLS1, BICDL1, MTMR12, SSBP4, PRDM2, PCP4, HACD2,
DCAF11, CIB1, COQ2, PEX10, IFIH1, RASL10A, PIN4, H4C3, SIX2, XPOT, CTSO, OGFR, HSPD1, RIPOR3, USH1G, SHC4, EHD2, PCSK7, AOC2, SQOR, SH3BP2, METTL25, GFER, HNRNPH1, FBXL13,
GSTO1, TOB1, ERLIN2, RELA, COPRS, SAE1, IL10RB, TNFRSF18, FGD6, CCSER2, PAK1, PEX6, DPYSL3, THAP6, RHPN2, WEE2, TMEM50A, YIF1A, DUSP3, PPP1R13L, EIF5B, NTRK1, FAR1, MCRIP1, CDK17,
YBX2, CSRP1, LRP6, LGR4, DOP1A, KCNRG, RGS20, KHK, C12orf57, BICD2, ANAPC10, MRPL16, SOS1, KCNK13, VAPA, MYO1A, MRPL3, DSTYK, DPH6, MRPS27, TGFB1, COX19, CDPF1, RFC2, PLD4,
DDX18, PCDHB18P, SLC44A2, TUBA1A, RUFY1, FAM78A, IL6, DONSON, KXD1, MLKL, MAP4, SPSB2, PPY, PHF19, PRKCG, CNIH4, ACSS2, GTF2H2, SNORA61, CAPN8, MAPKBP1, CABLES2, ZSCAN29, HSD17B14, SRR,
DUSP10, TIFA, SLC48A1, SNORD99, PTAR1, CPSF1, TBC1D10B, NUDT8, AKT2, MRTFB, ZC2HC1A, TMEM44, SMC3, DPP8, JAGN1, SHB, DHRS1, SGF29, STAG1, RAD51D, SMIM12, NAPRT, CRTAP, VEZT, ARL14EP,
SASS6, TREML2, XK, SUCO, SHPRH, DENND10, THADA, LYSET, TTYH1, SLC37A1, RPS29, CHMP6, UBE2I, MRPS25, UNC119B, NSUN5, TENT5D, MCU, NSMCE4A, PRMT3, ARL3, DTL, BRIX1, IKZF1, UPK2,
SPPL2B, PIK3R5, BOLA2, MAPK3, C1QL4, DNAJB14, TAF10, MRPS2, MINK1, LY6G5B, RPS20, PFKFB1, MIA2, NAAA, PLCL2, BPTF, FBXO46, CSNK1G1, MTUS2, GATAD2A, RAB11A, NECAP1, PCDHA9, ATP6V1G2, SYS1,
SLC12A9, SMPDL3B, DNAJC13, HARS2, PPP3CB, SNORD67, MIR130A, EIF2B4, CEBPA, WNT7A, ERO1A, PRPF6, CCDC17, AMMECR1, SF3A3, EP400, LEF1, TAS1R1, EZH2, ANKRD46, TMEM158, RPL26, CDC123, BRF1, RFC1,
TXNRD2, SNORD49B, TCTN1, BABAM2, PRND, CST6, GPRASP2, FAM3B, HMGN5, SNX29, CTTNBP2NL, PIEZO1, TBCD, SCN3A, SLC39A8, RUFY2, COG5, SBK2, NUP43, ZCWPW1, SYT14, ATP9A, TNR, SDAD1, NQO2,
GLI1, POLR3G, MTERF1, WDR43, FAM167B, PDZD8, LLGL1, STRN, DUSP28, DEPTOR, CWF19L2, MPC2, ULK3, BOD1L1, KIFC1, SIRT1, TXNDC9, STOML1, NOS1AP, FAM156A, MAN2C1, ITGA4, AP1S2, PELP1, PHYKPL,
VPS18, LRRC24, IGSF8, INTS8, MPDU1, TRIM31, CLIC5, AIP, MED14, KIF1B, PEX7, TIMMDC1, TMOD4, CDC42SE1, MRPL11, ADORA2A, POFUT1, PXN, SACM1L, NUPR2, ENO1, IRAK3, FOXO1, RCAN3, MIR17,
MRPL40, KRIT1, PTGER3, FXR2, NEU1, NUP210, TMEM115, CHD8, MED19, BICDL2, ITPRIP, VASH2, PKIG, NUAK1, HIBADH, BCDIN3D, NOL9, DDX24, FOXO6, P2RX1, RPAIN, SNORD52, SNRNP25, PTCD3, PRXL2A,
SIMC1, SNHG3, F11R, FBXO21, CRTC3, ZDHHC6, MSH4, CEP164, EFHD2, SCP2, RALA, NRXN1, PCDHA1, LMNB2, B2M, GAA, PACSIN1, SNX11, NAA60, FAM220A, SLC22A4, DCAF13, NXPE4, PRKCE, NAA20,
TIMM22, RAB10, MED11, ERAP1, RPS6KA1, PUS7, DCAF17, CHMP1A, LATS1, KLHL15, NPLOC4, EPHB6, ATP5PB, CAPN1, CNMD, TULP3, DCAF5, TKFC, AKAP10, QTRT1, CACNB3, EMC7, PER2, UBE2O, IST1,
SLC25A30, NUDT17, ALKBH7, COG7, MYO9A, WIPI1, AURKAIP1, SYNGR2, FIG4, RNU11, PCDHGB6, MYLK4, PIK3R1, RANBP1, H4C6, DCP1B, SLC35B1, CHAF1A, GMFB, ZBTB34, CYP1A1, COPG1, EIF3I, PLXNA2, LRRC15,
CERK, GATA3, PPCS, ZSWIM7, PDE9A, LSM14B, PBX2, GHR, PTGES3L, ITPKB, DEF6, PACSIN2, RFC4, NDUFAF3, MRPS16, TMEM101, VAMP4, MRPS12, RPL38, RPL18, FBXL9P, DCXR, AGO1, LAPTM5, PRKAG1,
SCT, SNORA44, EVA1B, TMEM141, SLC35A3, FERMT3, COX15, TIRAP, TPPP, APBA1, WBP2, THUMPD2, NDUFS7, MXRA7, RAPGEF1, NUP107, UBE3B, LACTB, IRAK4, NAPA, CRB2, ZFP64, MTHFD2, HNRNPH3, ERC1,
ZNF276, TRIP4, SLC38A12, ATXN3, EXOSC6, TSEN15, RASL11B, ESS2, PSMB10, NDUFS2, MIPEP, TRPC4AP, ADCY9, CLN5, NFKB1, UBAC2, DNAH1, TMEM95, SETX, NCKIPSD, GUCA1B, CMTM8, POLR3GL, DLX2, CCDC177,
NOL11, PLA2G1B, MIR499A, ALPK1, IL17RA, ING5, VEGFA, NT5M, MAP7, RAB15, PIM2, DIPK1A, EFCAB14, FBXO47, CEMIP2, IL27RA, PIGC, AP1M1, SLC1A4, ADAMTS17, MRPS35, PDSS2, KDM3B, LACTBL1, INPP5B,
LIN54, TMEM147, MRPL50, CDK9, NUDT14, SPO11, CHAF1B, FAM151B, VAMP8, PCDHGB4, THOC5, PIH1D1, NDRG3, ZFR, RICTOR, MLH3, CLU, FBXL22, SLC43A2, ETNK1, CASC3, KLHL20, PSMG4, ZDHHC12, ASAP3,
SLX9, TMX1, TCEA2, TCEA1, GPATCH8, SPICE1, IRAK2, MRPS33, PDCD5, CTC1, SCAPER, TSEN54, YPEL5, TSPAN18, MYCBP2, SELL, TYRO3, HSD17B11, TARS3, ARRB2, HNRNPK, BACH1, TPGS2, GTF3C3, PSMC6,
CASP9, TOM1L1, DDX59, RFFL, ADGRV1, SEC31B, DNAJC5, MTMR1, ASB16, MLLT1, PLD6, PAXBP1, TMED3, CUX1, TMED4, SPATA2L, COL1A2, RWDD2B, NDFIP2, NSG2, MIEN1, RBBP6, MELTF, EHD1, ACVR2B,
AP5B1, ABCG1, MARCHF9, TMPO, RING1, AP1M2, AAK1, HERPUD1, FAM3C, RPS4Y2, CDC42EP2, ATAD3A, B3GNT9, RHOT1, PGBD1, C1RL, KCNA7, BRD7, PCDHGA6, GRAMD1A, DDX55, UBE2Z, ATP1A1, H2AC25, TRNT1,
EPS15L1, GNPTAB, CEP350, THRAP3, GDI1, ATL1, NFKBIA, CATSPER2, NFX1, NRF1, SLC38A2, TTLL13, CNNM2, PIP5KL1, ABCB7, SETD2, MLEC, MYD88, MIR484, USP20, PTGR3, NOL7, ANLN, ORAI3, GRHPR,
NDST2, MRPS26, KIF17, PPP1R7, MRPL42, KSR1, NUP88, LSR, EIF2A, SACK1D, PCDHB15, TMEM168, CATSPER4, TRMT5, ARPC5L, ILK, AKIP1, FMOD, EIF3C, MIR192, OXLD1, MFNG, CDKN2A, SNRPG, MIR762,
MATR3, DHX34, ANP32B, MAP4K2, ATXN1L, CDC73, SRSF5, RFC3, ACOT11, C2CD4D, ANTXR1, DUSP1, CLPP, MTO1, ACOT13, PCYOX1L, MORF4L2, TTC32, CTXN1, SLC25A5, TSR2, PSMA1, NIT2, YTHDF2, CLPTM1,
EIF5A2, GNA14, TTLL6, TFIP11, COG3, ANKRD44, CDK5R1, CALHM5, DDX46, SOCS3, NFKB2, CBY1, CSNK2A2, VPS8, RAB42, GRSF1, MIR375, HNRNPA0, MIR145, STAT1, PSMD1, PDF, DDX28, MIF4GD, NIPBL,
CYBA, TRIM11, GANAB, SRSF4, MEF2A, NLK, UNK, ATP23, PPA2, BIRC3, NELL2, MTIF2, LATS2, UTP4, P2RY1, SLC25A24, NEURL2, SLC47A2, ELAVL4, BCL2L13, RIPK1, NUP188, WDR41, HOXC5, ANGPTL4,
AATF, RPS6KA3, SESN3, IMP3, GLTP, SYCP2, TLN1, CDKL5, ARL6IP4, RPS27L, SLC9A1, LMTK2, ETV5, ENTPD6, UQCRB, ATP6V0D1, RUVBL2, SFR1, EIF3A, ZC3H4, USP50, SDC1, SRRM2, PRMT6, MIR148B,
TRIM23, PJA1, POP7, SMARCC1, SYCE2, INTS1, SEPSECS, TOM1, AAGAB, GRK2, PLK3, H2AX, EIPR1, ATG2B, SNORA47, MRPS24, ENDOV, ECHDC1, APMAP, HYOU1, CMTM5, SLC26A6, FA2H, GINS4, RAB2A,
ATP6V0B, PRRC2A, CBLC, NME2, PRXL2C, NFATC2IP, SCAND1, MKRN2, COL23A1, GOT2, SMTNL2, PCIF1, TBC1D21, TSLIG3C, NCAPG2, GGA1, NHEJ1, ODF2, KDM6A, METTL27, C2CD2L, ABHD16A, PINK1, PPOX, COPG2,
CCBE1, METTL5, AIF1L, CDIPT, NSFL1C, GASK1B, AGFG1, MND1, SLC33A2, ELP2, ZDHHC14, SMC4, MAPKAPK5, HMG20B, TAPT1, UBE2E3, ERCC1, ADCK5, SOCS2, PSMD5, GCC1, USO1, PSMC4, ERCC6L, TRAPPC6B,
GAS1, CDC50CP, RECQL4, GNPDA1, AP3B1, GEMIN7, MICAL3, DDX21, TMEM203, DCAF10, DAP3, SH3BGRL3, TXNIP, FAN1, CIAO3, BCL7A, SNX17, GALK1, GIMAP3P, LRP10, SLC43A3, BLMH, CYTH2, ETS2, ZC3H7A,
DENND6B, IFT122, TM7SF3, SCARA5, ADRA2A, PRCP, EIF2B3, CTSL, PDS5B, MMAA, FAM161A, AGK, BAG1, ITPA, PWWP2B, ZC3H3, PHYH, ARPC1B, CRBN, PLOD1, SEMA4C, SNORA17B, SLC61A1, PLEKHJ1, WFDC11,
DDI2, SCAI, SAP18, FANCC, OTOS, MTHFD1L, ITGA10, IRF5, MSH6, PAK2, ERP27, KCNJ11, PFKP, LIAS, WDSUB1, FBXO33, SLC2A4, ZC3H10, PFKL, MPP3, NDUFB10, DUS3L, MRPS18B, PEX26, ELF3,
ESR2, LRRC75A, SPR, UNC13A, KLHL17, SPAG7, CHMP5, EHD3, HNRNPL, FCHO2, OBI1, PGGHG, NPL, TNS1, UBXN2A, SHCBP1, JMJD8, DIMT1, KYAT3, GCLM, LGI4, PTCD1, TRIM69, PTPRVP, FOXS1,
RWDD2A, EGR1, PHETA2, TEX264, MARCKSL1, ERI1, WHAMM, CEBPB, TMEM138, SPTB, PHLDA3, SIDT2, TSPAN17, CEP104, KCTD13, DDHD2, BTN1A1, OSBPL7, RASA4, CILK1, LRRC8D, ACHE, ILF3, PURB, NIPSNAP2,
EXOC6, NECTIN2, PLCG1, ZBTB22, ESYT1, FFAR1, POU2F1, HSPB9, EXOSC8, OAZ2, OXA1L, ARL2, NCAPG, TFAP4, FAM43A, GCH1, DUSP13B, MEGF8, ANKRD63, INSYN2B, TAPBP, POLR1F, NIPAL1, NPFF, GGH,
CD55, PHKG1, NES, LSM2, INSIG1, NME1, LYAR, MIR335, HTRA2, RUFY4, TOMM22, POP5, BTAF1, PRRC2B, MACROD1, DHX16, SLC22A16, CDK20, WIZ, THAP11, FARSB, PCDHA8, PML, RFT1, OLFML3,
GIT1, NME6, SLC30A1, CLCN2, ATXN7L2, MAGIX, BCL9, SMAP2, COPS7B, TRABD, CABP1, BST2, TAF1C, TMX2, MRPL20, NDUFB5, TRIB1, MFSD6, MAML3, VPS4A, TOLLIP, PLXNA1, SLC25A10, PRKAG3, HEMK1,
SDHAF3, SPTY2D1, GJC2, PDIA6, PSMC5, BRWD3, NECAP2, RAB43, TLE1, NPHP1, RABGGTB, ARHGEF25, GNS, DPF1, RRM2, YPEL1, EFCAB6, KCNH4, ABHD12, GOT1L1, DISP3, MAP3K6, SPAG1, MRM3, LYRM9,
FBXO43, IL9R, TMED1, HCST, CD276, ARHGAP39, AMIGO1, PCDHB7, CCDC6, PRR13, RPS6KA5, ATXN2L, TAP2, TIGD2, GLE1, ATRAID, GRIFIN, PIPOX, LZTR1, PTPRE, AGO4, ZNRF2, BBS12, EIF2S1, ASAP2,
HEY2, DUSP14, DYNC1LI1, PTMA, GIT2, PIGW, PCDHGA8, COX14, RASD1, SMG1, PLEKHG2, ZBTB41, ADCY7, TRIM21, TMTC4, SRD5A3, NTPCR, NEDD4L, CENPN, ZBTB39, FKBP1A, POLR2J, DDX19A, CAD, DSCR8,
SON, RUSC2, PRTG, IDNK, SYP, KIF18B, GDF11, MADCAM1, ERH, HIRA, TNFAIP8, MTMR4, ITGAV, ICAM4, TRPM5, SPG7, NOC3L, EPPIN, TXNRD3, PMPCB, NUTF2, G3BP1, CHD1L, SLC25A22, PSMD3,
TSC22D3, HERPUD2, CHPF, WNK3, TM7SF2, LIPT2, DDX27, EEF2K, ISCA1, MIR3085, CENPP, DNM2, NUS1, RIMBP3, SLC4A11, KIN, RTN4R, DLG3, TTYH2, CABYR, PCBP2, MGAT4B, WRAP53, TYK2, SLC22A23,
RAB12, R3HCC1, BSG, LRRC3, ATP6V1D, VPS16, WIF1, DIDO1, SSR4, LIMK2, ELAVL1, OGFOD2, FAM133B, ACER3, METAP2, GALNT10, SUFU, AFMID, PARP1, DAGLB, DAZAP2, TTC12, YKT6, SRXN1, GABPB2,
LGR6, GSKIP, FAM171A2, ARPC3, PSORS1C2, WAC, PLAAT3, GRIK4, TEX261, TMEM222, MTF2, DNLZ, EPOR, GALNT2, ESPN, THOC1, NDUFB2, CHD2, PABIR2, HTR7, GBGT1, TELO2, TRAF3, BTBD6, COX6A1,
RNF169, H2AZ1, CHST15, TNPO1, ANKRD13D, TPD52L2, KCTD7, NKIRAS1, ZKSCAN8, RDH14, MIR92B, SLC2A5, MARK4, TMED9, VPS9D1, XTBD1, H1-4, TRRAP, ADCK2, PCDHGA2, WDR47, ADAM17, FLNB, PPP2CB, HES1,
RNFT1, ANP32A, CMTM3, ATG4D, DDOST, YLPM1, PSME1, SLC25A37, SRSF9, ELP6, PSIP1, FAM162A, CHADL, RC3H1, SIX5, MTRF1L, MICAL2, SVOPL, CELF1, SEPTIN6, HINT2, TBC1D7, CCT6B, FANCA, EIF3E,
XDH, HACL2, RHBDD3, AGFG2, RNF6, DNPEP, WDR38, NEK5, ANP32E, RPL10A, YWHAQ, SCAF11, B3GNT2, CLDN1, XIST, PRPF19, RADIL, TRIM25, AKT1, PTP4A1, RNF216, ASS1, UBALD1, VTI1B, PGRMC2,
CDKL4, RELT, TRMT6, POLA2, MIS18BP1, ADSS2, KMT2E, FRS3, PCED1A, LRRC8C, CARM1, CCDC38, SPATA13, SMIM14, RASGEF1C, OCIAD2, ADD2, AK4, SYBU, TOR1B, RBPJL, INTU, PRDM1, LDHA, PKM,
HRAS, PSMA5, RNF7, XRCC5, CEP70, CGREF1, C1QA, LNPEP, MNAT1, RNF183, STX6, CCDC124, ZFTRAF1, GSK3A, SP4, SNTB2, ZCCHC9, ARL6IP1, EEF1E1, GFOD1, ASL, PFN4, TRIB3, AMFR, ID4,
CEP63, SLC2A1, RCC1, SLC25A28, SNORD104, RTL1, KLF6, FYTTD1, USP32, PIBF1, AP2B1, MAP3K10, ZDHHC8, SPAG8, RCC2, DCLRE1A, GPR160, SAP25, DGAT1, PACS1, PPARD, APLP2, LIMD2, RAB22A, RPRD2,
HUS1, PPP2R5C, PGLS, REXO2, TSPOAP1, GADD45GIP1, STAG2, RDX, KLC3, RPL7A, DNAJC7, PLAGL2, HMGCS2, UVRAG, PLEKHA8, TPCN2, SCNM1, SMARCD1, NGLY1, DTX4, AK3, IFT52, NOP9, KIFC3, ITM2C,
TMEM220, CLCC1, LRRC41, PIGS, POU5F2, BCAP31, SYT8, EEA1, ANKRD9, MC3R, NHLRC2, PPP1R3E, VAT1, CCDC88C, PLA2G6, RNF141, FLOT1, TMEM41B, PIP4K2A, ARL5A, PLEKHO2, MTFP1, CENPF, PGS1, TMEM208,
CCR10, ABCD4, NSUN3, CLHC1, ZBP1, TEX2, TAGLN, SACK1H, MAN1C1, DCTPP1, STK4, UBE2J2, GPATCH3, HABP4, PNN, ZBTB11, API5, CCNC, STAU1, PLEKHA2, MRI1, NUP62, GOLGA5, GGCT, S100A1,
RRH, PPP1CA, CDH23, EMC9, CERS1, WWP2, YIPF1, PITHD1, CBX5, GIPR, LASP1, EXOG, REV1, RRAS, ITPR2, CLDN20, MORC1, MIR718, LRP4, POLM, BHLHE40, MC5R, SF3B3, COASY, TMEM63C,
TMPRSS9, CCIN, RHOT2, AVIL, PPP1CB, PEX1, ZGLP1, HPS4, MLST8, RINT1, ASNS, COL1A1, UCP2, PSMG3, POLR3A, IFRD2, SAMD4B, GLOD5, NRBF2, RIN1, OSBP2, HIF1AN, SNORA16A, MBD4, CASK,
STAT6, XKR8, GDF1, GPR162, KISS1, SNORD110, NCK1, HDAC1, SNX2, LRIG2, TRIP12, RAB3IP, EEIG2, GVINP1, DEXI, GADD45G, NCKAP1, YRDC, MRPS14, PPTC7, MON1A, PLEC, THUMPD1, CLN3, AXIN1,
UQCRH, ATP7A, MSRB2, UBR2, TRAPPC5, TOR1A, GUCY1B2, OSGEPL1, TRIM35, CFAP100, ITLN1, SLC7A6OS, TDRD12, FBXO34, MAP2K7, ZBTB49, CALY, RNPEPL1, B4GALNT1, ALDH16A1, PYURF, OMA1, SLC4A2, NDUFAF2, PRKCD,
KPNB1, COQ9, DUS2, SIK2, ELOB, RHEBL1, OXCT1, USP42, HOOK2, JUNB, PHLDA1, ARHGAP17, KLC1, GPR108, VEGFB, RRP9, VWA8, SUOX, RBAK, SLC9A9, NKRF, KLHL9, EML3, CASP7, TRAF4,
GNB1, TET1, FAM199X, B4GALT5, S100A7A, H1-9P, NSUN2, LMTK3, CLEC4D, FLNA, ANKHD1, HS1BP3, YBEY, DHRS4, TINF2, MT2A, ISG20L2, HBS1L, GTSF1L, PKD1L2, SMYD2, SH3GLB2, EID2B, FLRT3, TMEM107,
EOGT, TBC1D9B, MTNR1A, DAGLA, CDH10, RAB37, GPR107, ZFP90, RPS3A, ATPAF2, ACTL6B, CSPP1, CNST, ZNG1A, KCTD6, RIC8B, CAPN2, AKAP13, MOGS, EMILIN2, LIMK1, PRODH2, ADA, TLR3, ZFYVE16,
BTBD7, DDT, ARID4B, MARS1, RETREG2, MIRLET7I, DDX42, PLEKHA4, TDRD3, ABI1, TAFA2, SNORA7A, DNTTIP1, OSBP, SLC11A2, DUSP11, CUL4A, MTERF4, GRK5, KCTD10, TBX6, AARS2, DGKQ, WDR48, PKD1L3,
PCDHGA10, EIF4B, SLC35F1, TCTN3, DDX47, EMC1, NAA30, NXN, APC, MTA2, LSM11, PAPOLA, GBP2, MIR432, SCAP, PCNT, FGF7, RNF207, UTP15, HOGA1, EHHADH, PRMT1, SEMA3F, UVSSA, ANAPC16,
TMEM11, HAUS4, DIP2B, SMIM8, COPS7A, UCHL5, TOMM40L, ADAR, IFT81, METTL8, ACIN1, ALG10B, HBEGF, MRPL45, ZC3H14, TCERG1, MARCHF5, DUOXA1, OVCA2, USP9X, ACTR1A, NFIX, GMFG, TIMCC, ZFR2,
MGST3, RDH11, H3-3B, DNAJC22, SEC14L5, DPH1, NOXA1, PLCL1, SH3BP5, STK40, ZBTB45, NAA10, P2RX4, SLAMF1, CAND2, RHOQ, MAD2L1, TMEM245, NCSTN, PAIP2B, DNAJC11, ATG16L1, TGFB1I1, SCO2, MYL12A
